Compound: MEPIVACAINE
Species: Homo sapiens
Database: Probes & Drugs

Targets (10):
- SCN5A (sodium voltage-gated channel alpha subunit 5): blocker; drug target
- SCN8A (sodium voltage-gated channel alpha subunit 8): blocker; drug target
- SCN10A (sodium voltage-gated channel alpha subunit 10): inhibitor
- SCN1A (sodium voltage-gated channel alpha subunit 1): blocker; drug target
- SCN11A (sodium voltage-gated channel alpha subunit 11): blocker; drug target
- SCN3A (sodium voltage-gated channel alpha subunit 3): blocker; drug target
- SCN9A (sodium voltage-gated channel alpha subunit 9): blocker; drug target
- SCN4A (sodium voltage-gated channel alpha subunit 4): blocker; drug target
- SCN2A (sodium voltage-gated channel alpha subunit 2): blocker; drug target
- SCN7A (sodium voltage-gated channel alpha subunit 7): blocker; drug target
